Organism: Homo sapiens
Source: Enrichr library GeDiPNet 2023
Set type: genes associated with a disease
Resource: http://gedipnet.bicnirrh.res.in/

Genes (50):
- SLC35F3 (solute carrier family 35 member F3)
- ANKRD44 (ankyrin repeat domain 44)
- LINGO2 (leucine rich repeat and Ig domain containing 2)
- PROM1 (prominin 1)
- CAMK2B (calcium/calmodulin dependent protein kinase II beta)
- FHIT (fragile histidine triad diadenosine triphosphatase)
- ENG (endoglin)
- MINK1 (misshapen like kinase 1)
- ANIB1 (aneurysm, intracranial berry 1)
- BOLL (boule RNA binding protein)
- PTPRD (protein tyrosine phosphatase receptor type D)
- TGFBR3 (transforming growth factor beta receptor 3)
- DRAM1 (DNA damage regulated autophagy modulator 1)
- TCF24 (transcription factor 24)
- CARHSP1 (calcium regulated heat stable protein 1)
- LINC00558 (long independently transcribed non-coding RNA 558)
- NAPA-AS1 (NAPA antisense RNA 1)
- OLFML2A (olfactomedin like 2A)
- NCF1 (neutrophil cytosolic factor 1)
- CARD11 (caspase recruitment domain family member 11)
- SLC2A14 (solute carrier family 2 member 14)
- PCAT1 (prostate cancer associated transcript 1)
- SUSD1 (sushi domain containing 1)
- TMOD1 (tropomodulin 1)
- CD163L1 (CD163 molecule like 1)
- CNNM2 (cyclin and CBS domain divalent metal cation transport mediator 2)
- SLC47A1 (solute carrier family 47 member 1)
- ELN (elastin)
- LDHBP1 (lactate dehydrogenase B pseudogene 1)
- LRRC3 (leucine rich repeat containing 3)
- RP1 (RP1 axonemal microtubule associated)
- ANKRD44-IT1 (ANKRD44 intronic transcript 1)
- FBN1 (fibrillin 1)
- CDKN2B-AS1 (CDKN2B and CDKN2A antisense cis and trans regulatory RNA 1)
- HLCS (holocarboxylase synthetase)
- SCARF1 (scavenger receptor class F member 1)
- LINC01237 (long independently transcribed non-coding RNA 1237)
- ANGPTL6 (angiopoietin like 6)
- MYEOV (myeloma overexpressed)
- IQSEC1 (IQ motif and Sec7 domain ArfGEF 1)
- DSCAM (DS cell adhesion molecule)
- LINC02130 (long independently transcribed non-coding RNA 2130)
- CCDC80 (coiled-coil domain containing 80)
- STARD13 (StAR related lipid transfer domain containing 13)
- RNF144A (ring finger protein 144A)
- ARHGAP32 (Rho GTPase activating protein 32)
- FMO4 (flavin containing dimethylaniline monoxygenase 4)
- COL3A1 (collagen type III alpha 1 chain)
- GBA1 (glucosylceramidase beta 1)
- PRDM2 (PR/SET domain 2)

Gene list: Intracranial Aneurysm
